Syngamix
Homo sapiens, Probes & Drugs

Targets (4):
- HTT (huntingtin): biochemical pActivity 4.45
- LMNA (lamin A/C): biochemical pActivity 4.45
- KMT2A (lysine methyltransferase 2A): biochemical pActivity 4.55
- MEN1 (menin 1): biochemical pActivity 4.55
